# Resting tremor

Organism: Homo sapiens
Source: Human Phenotype Ontology gene annotations

A resting tremor occurs when muscles are at rest and becomes less noticeable or disappears when the affected muscles are moved. Resting tremors are often slow and coarse.

Genes with this phenotype in their diseases (61):
- ADCY5 (adenylate cyclase 5): dyskinesia with orofacial involvement, autosomal dominant (OMIM:606703, 1/2); Familial dyskinesia and facial myokymia (ORPHA:324588, frequent)
- ADH1C (alcohol dehydrogenase 1C (class I), gamma polypeptide): late-onset Parkinson disease (OMIM:168600)
- ALDH18A1 (aldehyde dehydrogenase 18 family member A1): hereditary spastic paraplegia 9A (OMIM:601162, 1/16)
- ATP13A2 (ATPase cation transporting 13A2): autosomal recessive spastic paraplegia type 78 (OMIM:617225, 1/5)
- ATP1A3 (ATPase Na+/K+ transporting subunit alpha 3): Rapid-onset dystonia-parkinsonism (ORPHA:71517, occasional)
- ATP6AP2 (ATPase H+ transporting accessory protein 2): X-linked parkinsonism-spasticity syndrome (OMIM:300911, 5/5); X-linked parkinsonism-spasticity syndrome (ORPHA:363654, very frequent)
- ATXN2 (ataxin 2): late-onset Parkinson disease (OMIM:168600)
- ATXN3 (ataxin 3): late-onset Parkinson disease (OMIM:168600)
- ATXN8OS (ATXN8 opposite strand lncRNA): late-onset Parkinson disease (OMIM:168600)
- CACNA1G (calcium voltage-gated channel subunit alpha1 G): Spinocerebellar ataxia type 42 (ORPHA:458803, occasional)
- CHCHD2 (coiled-coil-helix-coiled-coil-helix domain containing 2): Parkinson disease 22, autosomal dominant (OMIM:616710, 10/12)
- COQ2 (coenzyme Q2, polyprenyltransferase): Multiple system atrophy, cerebellar type (ORPHA:227510, occasional); Multiple system atrophy, parkinsonian type (ORPHA:98933, frequent)
- CYP27A1 (cytochrome P450 family 27 subfamily A member 1): Cerebrotendinous xanthomatosis (ORPHA:909, occasional)
- DNAJC13 (DnaJ heat shock protein family (Hsp40) member C13): Hereditary late-onset Parkinson disease (ORPHA:411602, frequent)
- DNAJC6 (DnaJ heat shock protein family (Hsp40) member C6): Atypical juvenile parkinsonism (ORPHA:391411, very frequent)
- DNMT1 (DNA methyltransferase 1): Autosomal dominant cerebellar ataxia-deafness-narcolepsy syndrome (ORPHA:314404, occasional)
- EIF4G1 (eukaryotic translation initiation factor 4 gamma 1): Hereditary late-onset Parkinson disease (ORPHA:411602, frequent); Parkinson disease 18, autosomal dominant, susceptibility to (OMIM:614251)
- EPG5 (ectopic P-granules 5 autophagy tethering factor): neurodevelopmental disorder with parkinsonism or other movement abnormalities (OMIM:621506, 7/7)
- FBXO7 (F-box protein 7): parkinsonian-pyramidal syndrome (OMIM:260300, 1/2)
- FMR1 (fragile X messenger ribonucleoprotein 1): fragile X-associated tremor/ataxia syndrome (OMIM:300623)
- FTL (ferritin light chain): Neuroferritinopathy (ORPHA:157846, very rare)
- GBA1 (glucosylceramidase beta 1): Hereditary late-onset Parkinson disease (ORPHA:411602, frequent); late-onset Parkinson disease (OMIM:168600)
- GCH1 (GTP cyclohydrolase 1): dystonia 5 (OMIM:128230, 1/4)
- GIGYF2 (GRB10 interacting GYF protein 2): Parkinson disease 11, autosomal dominant, susceptibility to (OMIM:607688); Hereditary late-onset Parkinson disease (ORPHA:411602, frequent)
- KCNN2 (potassium calcium-activated channel subfamily N member 2): neurodevelopmental disorder with or without variable movement or behavioral abnormalities (OMIM:619725, 2/10)
- LRRC7 (leucine rich repeat containing 7): autosomal dominant intellectual developmental disorder 77 (OMIM:621415, 1/1)
- LRRK2 (leucine rich repeat kinase 2): autosomal dominant Parkinson disease 8 (OMIM:607060); Hereditary late-onset Parkinson disease (ORPHA:411602, frequent)
- MAN1B1 (mannosidase alpha class 1B member 1): MAN1B1-CDG (ORPHA:397941, very rare)
- MAPT (microtubule associated protein tau): late-onset Parkinson disease (OMIM:168600)
- MECP2 (methyl-CpG binding protein 2): X-linked intellectual disability-psychosis-macroorchidism syndrome (OMIM:300055, 4/4); X-linked intellectual disability-psychosis-macroorchidism syndrome (ORPHA:3077, occasional)
- MICU1 (mitochondrial calcium uptake 1): Proximal myopathy with extrapyramidal signs (ORPHA:401768, frequent)
- MT-TT (mitochondrially encoded tRNA threonine): late-onset Parkinson disease (OMIM:168600)
- NR4A2 (nuclear receptor subfamily 4 group A member 2): intellectual developmental disorder with language impairment and early-onset DOPA-responsive dystonia-parkinsonism (OMIM:619911, 1/2); late-onset Parkinson disease (OMIM:168600)
- OPA3 (outer mitochondrial membrane lipid metabolism regulator OPA3): Autosomal dominant optic atrophy and cataract (ORPHA:67036, occasional)
- PARK7 (Parkinsonism associated deglycase): autosomal recessive early-onset Parkinson disease 7 (OMIM:606324, 1/4)
- PINK1 (PTEN induced kinase 1): autosomal recessive early-onset Parkinson disease 6 (OMIM:605909)
- PLA2G6 (phospholipase A2 group VI): autosomal recessive Parkinson disease 14 (OMIM:612953, 1/2)
- PODXL (podocalyxin like): Atypical juvenile parkinsonism (ORPHA:391411, very frequent)
- POLG (DNA polymerase gamma, catalytic subunit): Autosomal dominant progressive external ophthalmoplegia (ORPHA:254892, frequent); progressive external ophthalmoplegia with mitochondrial DNA deletions, autosomal dominant 1 (OMIM:157640)
- POLG2 (DNA polymerase gamma 2, accessory subunit): Autosomal dominant progressive external ophthalmoplegia (ORPHA:254892, frequent)
- PRKN (parkin RBR E3 ubiquitin protein ligase): autosomal recessive juvenile Parkinson disease 2 (OMIM:600116, 1/3)
- PSAP (prosaposin): Parkinson disease 24, autosomal dominant, susceptibility to (OMIM:619491, 4/6)
- PTPA (protein phosphatase 2 phosphatase activator): Parkinson's disease 25 (OMIM:620482, 2/4)
- PTRHD1 (peptidyl-tRNA hydrolase domain containing 1): neurodevelopmental disorder with early-onset parkinsonism and behavioral abnormalities (OMIM:620747, 6/7)
- RAB32 (RAB32, member RAS oncogene family): Parkinson disease 26, autosomal dominant, susceptibility to (OMIM:620923, 18/25)
- RAB39B (RAB39B, member RAS oncogene family): early-onset parkinsonism-intellectual disability syndrome (OMIM:311510, 6/7)
- RAB3A (RAB3A, member RAS oncogene family): Spinocerebellar ataxia 52 (OMIM:621535, 2/5)
- RRM2B (ribonucleotide reductase regulatory TP53 inducible subunit M2B): Autosomal dominant progressive external ophthalmoplegia (ORPHA:254892, frequent)
- SLC25A4 (solute carrier family 25 member 4): Autosomal dominant progressive external ophthalmoplegia (ORPHA:254892, frequent)
- SLC9A6 (solute carrier family 9 member A6): X-linked female-restricted neurodegenerative disorder with Parkinsonism and cognitive impairment (OMIM:301142, 1/2)
- SNCA (synuclein alpha): Hereditary late-onset Parkinson disease (ORPHA:411602, frequent); autosomal dominant Parkinson disease 1 (OMIM:168601, 2/4)
- SNCAIP (synuclein alpha interacting protein): late-onset Parkinson disease (OMIM:168600)
- SYNJ1 (synaptojanin 1): Atypical juvenile parkinsonism (ORPHA:391411, very frequent)
- TAF1 (TATA-box binding protein associated factor 1): X-linked dystonia-parkinsonism (ORPHA:53351, frequent)
- TBP (TATA-box binding protein): late-onset Parkinson disease (OMIM:168600)
- TTC19 (tetratricopeptide repeat domain 19): mitochondrial complex III deficiency nuclear type 2 (OMIM:615157, 1/4)
- TWNK (twinkle mtDNA helicase): Autosomal dominant progressive external ophthalmoplegia (ORPHA:254892, frequent)
- UQCRC1 (ubiquinol-cytochrome c reductase core protein 1): parkinsonism with polyneuropathy (OMIM:619279, 6/8)
- VPS13A (vacuolar protein sorting 13 homolog A): Choreoacanthocytosis (ORPHA:2388, occasional)
- VPS13C (vacuolar protein sorting 13 homolog C): autosomal recessive early-onset Parkinson disease 23 (OMIM:616840, 3/3)
- VPS35 (VPS35 retromer complex component): Parkinson disease 17 (OMIM:614203); Hereditary late-onset Parkinson disease (ORPHA:411602, frequent)

Further genes annotated to more specific terms (4):
CDKL5, NTNG1, GABBR2, SMC1A

Identifier: HP:0002322
Synonyms: Rest tremor; Tremor at rest
Parent terms: is a Tremor
Child terms with annotated genes: Pill-rolling tremor (8)
